# cytidine to uridine editing

Organism: Homo sapiens
Source: miEAA, miRPathDB GO Biological process mature

microRNAs (2):
hsa-miR-3191-5p, hsa-miR-877-3p
